Organism: Mus musculus (genes given as human orthologs)
Source: Harmonizome dataset MPO Gene-Phenotype Associations
Set type: phenotype
Association: gene-phenotype associations from phenotyping studies of knockout mice
Measurement: association by various assays depending on phenotype

Genes (34):
BATF3, CD226, CD3G, CD7, CHRM1, ELF4, FASLG, GZMA, GZMB, IL2, IL21R, IL6, INPP5D, ITGAL, LCK, LYST, MBTPS1, PIK3CG, PNLIPRP2, PNP, PRF1, PSME2, PTPRC, RAB27A, RABGGTA,
REL, SERPINB9, STX11, TAP1, TAPBP, TNFSF14, TOX, UNC13D, XCL1

Gene list: abnormal cytotoxic t cell cytolysis
altered ability of cytotoxic T cells to induce pathological breakdown of target cells by the destruction of their outer membrane (Mammalian Phenotype Ontology, MP_0013280)
Link: http://www.informatics.jax.org/searches/Phat.cgi?id=MP:0013280
